Organism: Bos taurus
Source: Gene Ontology annotations
Aspect: biological process
Evidence codes: IEA electronic annotation

Genes annotated directly (2):
- EDEM1 (ER degradation enhancing alpha-mannosidase like protein 1): involved in, IEA
- EDEM2 (ER degradation enhancing alpha-mannosidase like protein 2): involved in, IEA

GO term: positive regulation of retrograde protein transport, ER to cytosol
Any process that activates or increases the frequency, rate or extent of retrograde protein transport, ER to cytosol.
Identifier: GO:1904154
Synonyms: positive regulation of protein dislocation from ER; positive regulation of protein retrotranslocation from ER; positive regulation of retrograde protein transport, endoplasmic reticulum to cytosol; up regulation of protein dislocation from ER; up regulation of retrograde protein transport, endoplasmic reticulum to cytosol; up regulation of retrograde protein transport, ER to cytosol
Parent terms: is a positive regulation of protein transport; is a regulation of retrograde protein transport, ER to cytosol
Regulates: positively regulates retrograde protein transport, ER to cytosol
